avian influenza
Rattus norvegicus, Alliance of Genome Resources disease annotations

An influenza that results in infection located in respiratory tract of humans, domestic and wild birds, has material basis in Influenza A virus (Alphainfluenzavirus influenzae), which is transmitted by contact with infected poultry. At least five strains of avian influenza A viruses (H5N1, H7N3, H7N2, H7N7 and H9N2) are known to cause human infections. The infection has symptom fever, has symptom cough, has symptom sore throat, has symptom muscle aches, has symptom nausea, has symptom diarrhea, has symptom vomiting, has symptom neurologic changes, has symptom pneumonia, and has symptom acute respiratory distress.

Identifier: DOID:4492
Synonyms: Avian Flu; avian influenzas; bird flu; Fowl Plague; influenza in bird; influenza in birds
Parent terms: is a influenza; is a Bird Diseases
Evidence codes: IEA electronic annotation

Associated genes (4):
- Mx2 (MX dynamin like GTPase 2): implicated via orthology, IEA based on MX1 (Hsa)
- Ptgs2 (prostaglandin-endoperoxide synthase 2): implicated via orthology, IEA based on PTGS2 (Hsa)
- Mx1 (MX dynamin like GTPase 1): implicated via orthology, IEA based on MX1 (Hsa)
- Ace2 (angiotensin converting enzyme 2): implicated via orthology, IEA based on ACE2 (Hsa)
